# decreased cysteine level

Organism: Mus musculus
Source: Mouse Genome Informatics, Mammalian Phenotype annotations of single-gene genotypes

reduction in the amount of cysteine, a sulfur-containing amino acid that is propanoic acid with an amino group at position 2 and a sulfanyl group at position 3

Genes whose perturbation gives this phenotype (3):
- Ggt1 (gamma-glutamyltransferase 1): Ggt1<tm1Zuk>/Ggt1<tm1Zuk> PMID:11089562
- Gclm (glutamate-cysteine ligase, modifier subunit): Gclm<tm1Tdal>/Gclm<tm1Tdal> PMID:12384496
- Aldh1l2 (aldehyde dehydrogenase 1 family, member L2): Aldh1l2<tm2e(KOMP)Wtsi>/Aldh1l2<tm2e(KOMP)Wtsi> PMID:33168096

Further genes annotated to more specific terms (1):
Cth

Identifier: MP:0030623
Synonyms: reduced cysteine level
Parent terms: is a decreased amino acid level; is a abnormal cysteine level
Child terms with annotated genes: decreased circulating cysteine level (3)
